Set: DNA damage response, signal transduction by p53 class mediator resulting in transcription of p21 class mediator
Species: Homo sapiens
Database: Harmonizome dataset GO Biological Process Annotations 2023
Description: A cascade of processes induced by the cell cycle regulator phosphoprotein p53, or an equivalent protein, resulting in the induction of the transcription of p21 (also known as WAF1, CIP1 and SDI1) or any equivalent protein, in response to the detection of DNA damage. (Gene Ontology, GO_0006978)
Link: http://amigo.geneontology.org/amigo/term/GO_0006978
Set type: biological process
Association: gene-biological process associations from curated gene annotations
Measurement: association by literature curation

Genes (9):
TP53, SP100, RPS6KA6, KAT5, RPS27L, TFAP4, HIPK2, MUC1, FOXM1
